TERF2 (telomeric repeat binding factor 2)
Homo sapiens, TransmiR v3, ChIP-seq

Level 1: binding at a predicted promoter (2):
- hsa-mir-12136
- hsa-mir-6859-4

Level 2: binding at a promoter supported by high-throughput data (1):
hsa-mir-4485
